Relations of Homo sapiens PCDHB1 in curated interaction databases, through Pathway Commons

PCDHB1 interacts with EDA (BioGRID) [PMID 33961781]; EIF2AK3 (BioGRID) [PMID 33961781]; FAM131B (BioGRID) [PMID 33961781]; GOLIM4 (BioGRID) [PMID 33961781]; GRAMD1A (BioGRID) [PMID 33961781]; ITGA6 (BioGRID) [PMID 33961781]; ITGA7 (BioGRID) [PMID 33961781]; ITPRIP (BioGRID) [PMID 33961781]; LAPTM4B (BioGRID) [PMID 33961781]; LRP12 (BioGRID) [PMID 33961781]; LSR (BioGRID) [PMID 33961781]; MIA2 (BioGRID) [PMID 33961781]; PCDHGB6 (BioGRID) [PMID 33961781]; PLXNA2 (BioGRID) [PMID 33961781]; PODXL (BioGRID) [PMID 33961781]; PTPRD (BioGRID) [PMID 33961781]; RDH13 (BioGRID) [PMID 33961781]; TMEM59L (BioGRID) [PMID 33961781]; TMTC3 (BioGRID) [PMID 33961781].